ribosomal large subunit assembly
Candida albicans SC5314, Gene Ontology annotations

The aggregation, arrangement and bonding together of constituent RNAs and proteins to form the large ribosomal subunit.

Identifier: GO:0000027
Parent terms: is a protein-RNA complex assembly; part of ribosome assembly; part of ribosomal large subunit biogenesis
Child terms with annotated genes: assembly of large subunit precursor of preribosome (1); mitochondrial large ribosomal subunit assembly (1)
Aspect: biological process
Evidence codes: IBA biological aspect of ancestor; IEA electronic annotation

Genes annotated directly (1):
- MRT4 (Mrt4p): acts upstream of or within, IEA

Genes annotated directly: involved in, IBA (8):
- CAALFM_C405010WA (uncharacterized protein)
- CAALFM_C104710CA (uncharacterized protein)
- CSI2 (Csi2p)
- CAALFM_CR10260WA (21S rRNA (uridine2791-2'-O) methyltransferase)
- CAALFM_C602250WA (uncharacterized protein)
- CAALFM_C205750WA (uncharacterized protein)
- RPL5 (60S ribosomal protein uL18)
- MDN1 (AAA family ATPase midasin)

Further genes annotated to more specific terms (2):
- MTG1 (putative GTPase)
- CAALFM_CR07080WA (translation initiation factor 6)
